Hypomineralization of enamel of tooth
Homo sapiens, DisGeNET, all sources

UMLS: C3665628
Class: Disease or Syndrome

Score 0.1 to 0.3 (5):
DLX3 PHEX ENAM ODAPH PTCHD1-AS

Score below 0.1, mostly text-mined (2):
- CTNNB1 (catenin beta 1)
- GJA1 (gap junction protein alpha 1)
